Organism: Homo sapiens
Source: Enrichr library DisGeNET
Set type: genes associated with a disease
Resource: https://www.disgenet.org

Genes (14):
- WRAP53 (WD repeat containing antisense to TP53)
- NHP2 (NHP2 ribonucleoprotein)
- USB1 (U6 snRNA biogenesis phosphodiesterase 1)
- SHOX (SHOX homeobox)
- NOP10 (NOP10 ribonucleoprotein)
- DKC1 (dyskerin pseudouridine synthase 1)
- PARN (poly(A)-specific ribonuclease)
- GDF5 (growth differentiation factor 5)
- CTC1 (CST telomere replication complex component 1)
- TERT (telomerase reverse transcriptase)
- TINF2 (TERF1 interacting nuclear factor 2)
- NOG (noggin)
- TERC (telomerase RNA component)
- RTEL1 (regulator of telomere elongation helicase 1)

Gene set: Aplastic/hypoplastic toenail
